# Chronic kidney disease

Organism: Homo sapiens
Source: Enrichr library Jensen DISEASES
Set type: genes associated with a disease
Resource: http://diseases.jensenlab.org/

Genes (16):
- AHSG (alpha 2-HS glycoprotein)
- APOM (apolipoprotein M)
- CRH (corticotropin releasing hormone)
- CRHBP (corticotropin releasing hormone binding protein)
- CRHR1 (corticotropin releasing hormone receptor 1)
- CSNK1D (casein kinase 1 delta)
- ETV3 (ETS variant transcription factor 3)
- FGF23 (fibroblast growth factor 23)
- NPS (neuropeptide S)
- NR6A1 (nuclear receptor subfamily 6 group A member 1)
- OXT (oxytocin/neurophysin I prepropeptide)
- SHROOM3 (shroom family member 3)
- SOST (sclerostin)
- UCN (urocortin)
- UCN2 (urocortin 2)
- UCN3 (urocortin 3)
